Phenotype: Auditory hypersensitivity
Species: Homo sapiens
Database: Human Phenotype Ontology gene annotations
Description: Hyperresponsive to sound that is abnormal in intensity and/or frequency.
Identifier: HP:5200060
Synonyms: Loudness intolerance; Sensitivity to noise
Parent terms: is a Sensory hypersensitivity
Child terms with annotated genes: Phonophobia (26); Hyperacusis (27)

Genes with this phenotype in their diseases (1):
- ARID2 (AT-rich interaction domain 2): Coffin-Siris syndrome 6 (OMIM:617808, 1/4)

Further genes annotated to more specific terms (34):
SCN1A, HEXB, GM2A, FKBP6, CREBBP, FDXR, SLC1A3, MLXIPL, EP300, BAZ1B, CLIP2, GTF2IRD2, NAA60, EDNRA, RFC2, GTF2IRD1, EIF4H, TMEM270, VPS37D, LIMK1, BUD23, PPM1D, ELN, TNF, STX1A,
GTF2I, RAI1, DNAJC30, METTL27, TBL2, TRIO, ESR1, NCF1, UBAP2L
